# axonal fasciculation

Organism: Danio rerio
Source: ZFIN single-gene phenotypes, by affected structure or process
Aspect: biological process

The collection of axons into a bundle of rods, known as a fascicle.

Genes whose perturbation gives this phenotype (9):
- nedd1 (NEDD1 gamma-tubulin ring complex targeting factor): (disrupted) WT + MO1-nedd1 + MO2-nedd1 ZDB-PUB-100223-12
- l1camb (L1 cell adhesion molecule, paralog b): (disrupted) WT + MO1-l1camb ZDB-PUB-080513-1
- emx3 (empty spiracles homeobox 3): (disrupted) WT + MO2-emx3 + MO3-emx3 + MO4-tp53 ZDB-PUB-090807-11
- ccsapb (centriole, cilia and spindle associated protein b): (disrupted) AB + MO1-ccsapb + MO4-tp53 ZDB-PUB-120412-14
- l1cama (L1 cell adhesion molecule, paralog a): (disrupted) WT + MO1-l1cama ZDB-PUB-080513-1
- esa: (disrupted) esa<m725/m725> ZDB-PUB-081217-2
- robo2 (roundabout, axon guidance receptor, homolog 2 (Drosophila)): (disrupted) robo2<te284/te284> ZDB-PUB-070212-16
- neurog1 (neurogenin 1): (disrupted) neurog1<hi1059Tg/hi1059Tg> ZDB-PUB-111019-15
- cnr1 (cannabinoid receptor 1): (disrupted) WT + MO2-cnr1 ZDB-PUB-080408-12; (disrupted) WT + MO1-cnr1 ZDB-PUB-080408-12

Further genes annotated to more specific terms (1):
anos1a

Identifier: GO:0007413
Parent terms: is a neuron recognition; is a neuron projection fasciculation; part of axon development
Child terms with annotated genes: fasciculation of sensory neuron axon (1)
